arylsulfatase activity
Rattus norvegicus, Gene Ontology annotations

Catalysis of the reaction: a phenol sulfate + H2O = a phenol + sulfate.

Identifier: GO:0004065
Synonyms: arylsulphatase activity
Parent terms: is a sulfuric ester hydrolase activity
Aspect: molecular function
Evidence codes: IBA biological aspect of ancestor; IDA direct assay; IEA electronic annotation; ISO sequence orthology; ISS sequence or structural similarity; TAS traceable author statement

Genes annotated directly (9):
- Arsa (arylsulfatase A): enables, IDA PMID:1363453; IBA; ISO
- Arsb (arylsulfatase B): enables, TAS PMID:8575749; ISO
- Arsg (arylsulfatase G): enables, ISS; IBA; ISO
- Arsk (arylsulfatase family, member K): enables, IEA; ISS; IBA; ISO
- Arsl (arylsulfatase L): enables, ISO
- Galns (galactosamine (N-acetyl)-6-sulfatase): enables, IBA
- Sts (steroid sulfatase): enables, IBA
- Sulf1 (sulfatase 1): enables, ISS; ISO
- Sulf2 (sulfatase 2): enables, IEA; ISO

Shown not to apply (2):
- Arsg : enables, ISO
- Sulf1 : enables, IDA PMID:11895481
